cornea plana
Danio rerio, Alliance of Genome Resources disease annotations

A corneal disease that is characterized by a flat cornea where the radius of curvature is less than 43 D.

Identifier: DOID:0060287
Synonyms: flat cornea
Parent terms: is a corneal disease
Evidence codes: IEA electronic annotation

Associated genes (1):
- kera (keratocan): implicated via orthology, IEA based on KERA (Hsa), Kera (Mmu)
